GO term: RQC complex
Species: Candida albicans SC5314
Database: Gene Ontology annotations
Description: A multiprotein complex that forms a stable complex with large ribosomal subunits (60S in eukaryotes and 50S in prokaryotes) containing stalled polypeptides and triggers their degradation (ribosomal quality control). In budding yeast, this complex includes Cdc48p, Rkr1p, Tae2p, Rqc1p, Npl4p and Ufd1p proteins.
Identifier: GO:1990112
Synonyms: ribosome quality control complex; ribosome-bound quality control complex
Parent terms: is a protein-containing complex
Aspect: cellular component
Evidence codes: IBA biological aspect of ancestor; IEA electronic annotation

Genes annotated directly (3):
- CAALFM_C207610CA (uncharacterized protein): part of, IBA
- CAALFM_C604050WA (uncharacterized protein): part of, IEA
- CAALFM_CR01820WA (uncharacterized protein): part of, IBA
